integrin alphaIIb-beta3 complex
Macaca mulatta, Gene Ontology annotations

An integrin complex that comprises one alphaIIb subunit and one beta3 subunit.

Identifier: GO:0070442
Synonyms: alphaIIb-beta3 integrin complex
Parent terms: is a integrin complex
Aspect: cellular component
Evidence codes: IBA biological aspect of ancestor; IEA electronic annotation

Genes annotated directly (2):
- ITGA2B (integrin subunit alpha 2b): part of, IBA; IEA
- ITGB3 (integrin subunit beta 3): part of, IEA
